Organism: Macaca mulatta
Source: Gene Ontology annotations
Aspect: biological process
Evidence codes: IBA biological aspect of ancestor; IEA electronic annotation

Genes annotated directly (1):
- CASR: involved in, IBA

Genes annotated directly: involved in, IEA (10):
- STIM1 (stromal interaction molecule 1)
- PLN (phospholamban)
- ORAI1
- ANK2 (ankyrin 2)
- SRI (sorcin)
- CACNA2D1
- PKD2 (polycystin 2, transient receptor potential cation channel)
- TMX1 (thioredoxin related transmembrane protein 1)
- GRIN3B (glutamate ionotropic receptor NMDA type subunit 3B)
- STIM2 (stromal interaction molecule 2)

Further genes annotated to more specific terms (98):
- GSTM4 (glutathione S-transferase mu 4)
- SLC30A1 (solute carrier family 30 member 1)
- HOMER1 (homer scaffold protein 1)
- GRAMD2A (GRAM domain containing 2A)
- SESTD1 (SEC14 and spectrin domain containing 1)
- CALM2 (calmodulin 2)
- CD84 (CD84 molecule)
- F2RL3 (F2R like thrombin or trypsin receptor 3)
- PDGFB (platelet derived growth factor subunit B)
- ATP1B1 (ATPase Na+/K+ transporting subunit beta 1)
- THY1 (Thy-1 cell surface antigen)
- CCR1 (C-C motif chemokine receptor 1)
- CASQ2 (calsequestrin 2)
- CALM1 (calmodulin 1)
- CLIC2 (chloride intracellular channel 2)
- HOMER2 (homer scaffold protein 2)
- INPP5K (inositol polyphosphate-5-phosphatase K)
- EPO (erythropoietin)
- CAV3 (caveolin 3)
- CCL3 (chemokine (C-C motif) ligand 3)
- P2RX7 (purinergic receptor P2X 7)
- TRPC3 (transient receptor potential cation channel subfamily C member 3)
- CALML3 (calmodulin like 3)
- LACRT (lacritin)
- JPH3 (junctophilin 3)
- FYN (FYN proto-oncogene, Src family tyrosine kinase)
- PSEN2 (presenilin 2)
- PRNP (prion protein)
- TRPC1 (transient receptor potential cation channel subfamily C member 1)
- JPH2 (junctophilin 2)
- TRPV2 (transient receptor potential cation channel subfamily V member 2)
- PTK2B (protein tyrosine kinase 2 beta)
- FKBP1B (FKBP prolyl isomerase 1B)
- CXCL11 (C-X-C motif chemokine ligand 11)
- YWHAE (tyrosine 3-monooxygenase/tryptophan 5-monooxygenase activation protein epsilon)
- CACNB2
- GRM6 (glutamate metabotropic receptor 6)
- KCNK16 (potassium two pore domain channel subfamily K member 16)
- CACNB1
- WNK3 (WNK lysine deficient protein kinase 3)
- CACNG6
- F6ZX97
- CALM3 (calmodulin 3)
- MYLK (myosin light chain kinase)
- CACNA1D
- SPG7 (SPG7 matrix AAA peptidase subunit, paraplegin)
- DRD1 (dopamine receptor D1)
- EFHB (EF-hand domain family member B)
- F2R (coagulation factor II thrombin receptor)
- CRACR2A
- RYR2 (ryanodine receptor 2)
- CAPN3 (calpain 3)
- FFAR1 (free fatty acid receptor 1)
- AKAP6 (A-kinase anchoring protein 6)
- PDPK1 (3-phosphoinositide dependent protein kinase 1)
- HOMER3 (homer scaffold protein 3)
- ATP2B1 (ATPase plasma membrane Ca2+ transporting 1)
- EGF (epidermal growth factor)
- SLC8B1 (solute carrier family 8 member B1)
- FCRL3 (Fc receptor like 3)
- LGALS3 (galectin 3)
- F2 (coagulation factor II, thrombin)
- P2RX4 (purinergic receptor P2X 4)
- MCUB
- NPSR1 (neuropeptide S receptor 1)
- GCG (glucagon)
- CD19 (CD19 molecule)
- GPER1 (G protein-coupled estrogen receptor 1)
- WFS1 (wolframin ER transmembrane glycoprotein)
- CEMIP (cell migration inducing hyaluronidase 1)
- CCL5 (C-C motif chemokine ligand 5)
- SARAF
- LILRA5 (leukocyte immunoglobulin like receptor A5)
- APLNR (apelin receptor)
- A0A5F8APL3
- SPINLW1 (epididymal peptidase inhibitor)
- CASQ1 (calsequestrin 1)
- LILRB1 (leukocyte immunoglobulin like receptor B1)
- CBARP (CACN subunit beta associated regulatory protein)
- JPH1 (junctophilin 1)
- FKBP1A (FKBP prolyl isomerase 1A)
- CTNNB1 (catenin beta 1)
- UBASH3B (ubiquitin associated and SH3 domain containing B)
- MS4A1 (membrane spanning 4-domains A1)
- KCNN4 (potassium calcium-activated channel subfamily N member 4)
- CX3CL1 (C-X3-C motif chemokine ligand 1)
- PLCG1 (phospholipase C gamma 1)
- UCP2 (uncoupling protein 2)
- CXCL10 (C-X-C motif chemokine ligand 10)
- SNCA (synuclein alpha)
- PACSIN3 (protein kinase C and casein kinase substrate in neurons 3)
- DIAPH1 (diaphanous related formin 1)
- PML (PML nuclear body scaffold)
- CACNG1
- CXCL12 (C-X-C motif chemokine ligand 12)
- AFG3L2 (AFG3 like matrix AAA peptidase subunit 2)
- PDGFRB (platelet derived growth factor receptor beta)
- JPH4 (junctophilin 4)

GO term: regulation of calcium ion transport
Any process that modulates the frequency, rate or extent of the directed movement of calcium ions into, out of or within a cell, or between cells, by means of some agent such as a transporter or pore.
Identifier: GO:0051924
Synonyms: regulation of calcium transport
Parent terms: is a regulation of metal ion transport
Regulates: regulates calcium ion transport
Child terms with annotated genes: negative regulation of calcium ion transport (13); positive regulation of calcium ion transport (46); regulation of calcium ion import (20); regulation of calcium ion transmembrane transport (66); regulation of store-operated calcium entry (9)
